lipid binding
Candida dubliniensis CD36, Gene Ontology annotations

Binding to a lipid.

Identifier: GO:0008289
Parent terms: is a binding
Child terms with annotated genes: steroid binding (1); phospholipid binding (9); fatty acid derivative binding (2)
Aspect: molecular function
Evidence codes: IEA electronic annotation

Genes annotated directly (1):
- CD36_34805 (ubiquinone biosynthesis protein): enables, IEA

Further genes annotated to more specific terms (12):
- CD36_00870 (uncharacterized protein)
- SLA2 (Sla2p)
- MSS4 (1-phosphatidylinositol-4-phosphate 5-kinase)
- VPS36 (ESCRT-II subunit protein)
- ACB1 (long-chain fatty acid transporter)
- CD36_73140 (Arf family guanine nucleotide exchange factor)
- CD36_16250 (epsin)
- CD36_40640 (uncharacterized protein)
- PTH1 (putative phosphatidate cytidylyltransferase)
- CD36_09260 (uncharacterized protein)
- CD36_45670 (uncharacterized protein)
- CD36_82100 (uncharacterized protein)
